Organism: Homo sapiens
Source: Human Reference Atlas ASCT+B tables
Organ: allen brain

Gene markers (9):
- DOCK8 (dedicator of cytokinesis 8)
- FREM2 (FRAS1 related extracellular matrix 2)
- LINC01470 (long independently transcribed non-coding RNA 1470)
- PBX3 (PBX homeobox 3)
- RASGEF1B (RasGEF domain family member 1B)
- RELN (reelin)
- SCGN (secretagogin, EF-hand calcium binding protein)
- SLC17A8 (solute carrier family 17 member 8)
- TGFBR2 (transforming growth factor beta receptor 2)

Cell type: PAX6 GABAergic interneuron, allen brain
